# PIP2(18:1(9Z)/16:1(9Z))

Organism: Homo sapiens
Source: Harmonizome dataset HMDB Metabolites of Enzymes
Set type: metabolite
Association: protein-metabolite associations by manual literature curation
Measurement: association by literature curation

Genes (80):
- ASAP1 (ArfGAP with SH3 domain, ankyrin repeat and PH domain 1)
- PLA1A (phospholipase A1 member A)
- PIGL (phosphatidylinositol glycan anchor biosynthesis class L)
- ATP11C (ATPase phospholipid transporting 11C (ATP11C blood group))
- PITPNA (phosphatidylinositol transfer protein alpha)
- PIGH (phosphatidylinositol glycan anchor biosynthesis class H)
- PIGS (phosphatidylinositol glycan anchor biosynthesis class S)
- CAVIN2 (caveolae associated protein 2)
- PLCD3 (phospholipase C delta 3)
- TPTE2 (transmembrane phosphoinositide 3-phosphatase and tensin homolog 2)
- PLCXD2 (phosphatidylinositol specific phospholipase C X domain containing 2)
- PLCB3 (phospholipase C beta 3)
- ATP10A (ATPase phospholipid transporting 10A (putative))
- PLCXD3 (phosphatidylinositol specific phospholipase C X domain containing 3)
- PIP4P1 (phosphatidylinositol-4,5-bisphosphate 4-phosphatase 1)
- ATP8B3 (ATPase phospholipid transporting 8B3)
- PLCH1 (phospholipase C eta 1)
- PLCG1 (phospholipase C gamma 1)
- PLCB2 (phospholipase C beta 2)
- PLCD1 (phospholipase C delta 1)
- PLCB1 (phospholipase C beta 1)
- ATP9A (ATPase phospholipid transporting 9A)
- PIGZ (phosphatidylinositol glycan anchor biosynthesis class Z (Gwada blood group))
- PLTP (phospholipid transfer protein)
- PTEN (phosphatase and tensin homolog)
- PIK3CA (phosphatidylinositol-4,5-bisphosphate 3-kinase catalytic subunit alpha)
- PIGU (phosphatidylinositol glycan anchor biosynthesis class U)
- PLSCR4 (phospholipid scramblase 4)
- PITPNB (phosphatidylinositol transfer protein beta)
- PISD (phosphatidylserine decarboxylase)
- ATP8A1 (ATPase phospholipid transporting 8A1)
- ATP8A2 (ATPase phospholipid transporting 8A2)
- PITPNM3 (PITPNM family member 3)
- PIK3C3 (phosphatidylinositol 3-kinase catalytic subunit type 3)
- PIK3CG (phosphatidylinositol-4,5-bisphosphate 3-kinase catalytic subunit gamma)
- PREX1 (phosphatidylinositol-3,4,5-trisphosphate dependent Rac exchange factor 1)
- PTDSS1 (phosphatidylserine synthase 1)
- ATP10D (ATPase phospholipid transporting 10D (putative))
- PIGW (phosphatidylinositol glycan anchor biosynthesis class W)
- PLCB4 (phospholipase C beta 4)
- PLCD4 (phospholipase C delta 4)
- PLSCR2 (phospholipid scramblase 2)
- PLCXD1 (phosphatidylinositol specific phospholipase C X domain containing 1)
- PLCG2 (phospholipase C gamma 2)
- PIGN (phosphatidylinositol glycan anchor biosynthesis class N)
- PIGG (phosphatidylinositol glycan anchor biosynthesis class G (EMM blood group))
- PIGT (phosphatidylinositol glycan anchor biosynthesis class T)
- PITPNM2 (phosphatidylinositol transfer protein membrane associated 2)
- INPP5D (inositol polyphosphate-5-phosphatase D)
- PLSCR3 (phospholipid scramblase 3)
- ATP10B (ATPase phospholipid transporting 10B (putative))
- PLCH2 (phospholipase C eta 2)
- PIGB (phosphatidylinositol glycan anchor biosynthesis class B)
- PIGX (phosphatidylinositol glycan anchor biosynthesis class X)
- ATP8B2 (ATPase phospholipid transporting 8B2)
- PIP4P2 (phosphatidylinositol-4,5-bisphosphate 4-phosphatase 2)
- ATP8B4 (ATPase phospholipid transporting 8B4 (putative))
- PLEKHA8 (pleckstrin homology domain containing A8)
- PIGA (phosphatidylinositol glycan anchor biosynthesis class A)
- PIK3CD (phosphatidylinositol-4,5-bisphosphate 3-kinase catalytic subunit delta)
- PIGY (phosphatidylinositol glycan anchor biosynthesis class Y)
- ATP11B (ATPase phospholipid transporting 11B (putative))
- ATP11A (ATPase phospholipid transporting 11A)
- PIGO (phosphatidylinositol glycan anchor biosynthesis class O)
- PITPNC1 (phosphatidylinositol transfer protein cytoplasmic 1)
- PLSCR1 (phospholipid scramblase 1)
- PTDSS2 (phosphatidylserine synthase 2)
- PIK3CB (phosphatidylinositol-4,5-bisphosphate 3-kinase catalytic subunit beta)
- ACAP1 (ArfGAP with coiled-coil, ankyrin repeat and PH domains 1)
- PLCE1 (phospholipase C epsilon 1)
- PITPNM1 (phosphatidylinositol transfer protein membrane associated 1)
- PLCZ1 (phospholipase C zeta 1)
- PIGM (phosphatidylinositol glycan anchor biosynthesis class M)
- PLSCR5 (phospholipid scramblase family member 5)
- ATP8B1 (ATPase phospholipid transporting 8B1)
- PIGF (phosphatidylinositol glycan anchor biosynthesis class F)
- PIGV (phosphatidylinositol glycan anchor biosynthesis class V)
- INPPL1 (inositol polyphosphate phosphatase like 1)
- PIGQ (phosphatidylinositol glycan anchor biosynthesis class Q)
- PIGC (phosphatidylinositol glycan anchor biosynthesis class C)

Link: http://www.hmdb.ca/metabolites/HMDB10086
